# GO0033189 response to vitamin a

Organism: Rattus norvegicus
Source: miEAA, miRWalk GO mature

microRNAs (12):
rno-miR-125a-5p, rno-miR-376b-5p, rno-miR-664-3p, rno-let-7d-5p, rno-miR-290, rno-miR-27a-3p, rno-miR-134-5p, rno-miR-338-3p, rno-miR-27b-3p, rno-miR-292-5p, rno-miR-124-3p, rno-miR-132-3p
